Organism: Bos taurus
Source: Gene Ontology annotations
Aspect: biological process
Evidence codes: IDA direct assay; IEA electronic annotation; ISS sequence or structural similarity

Genes annotated directly (4):
- SLC2A4 (solute carrier family 2 member 4): involved in, ISS
- SLC27A1 (solute carrier family 27 member 1): involved in, IEA
- INS (insulin): involved in, IDA (occurs in mammary gland epithelial cell) PMID:24731625
- ZDHHC7 (zinc finger DHHC-type palmitoyltransferase 7): involved in, IEA

GO term: glucose import in response to insulin stimulus
The directed movement of the hexose monosaccharide glucose into a cell as a result of an insulin stimulus.
Identifier: GO:0044381
Synonyms: cellular glucose import in response to insulin stimulus
Parent terms: is a D-glucose import across plasma membrane; part of cellular response to insulin stimulus
